# BARX1

Organism: Homo sapiens
Source: Harmonizome dataset JASPAR Predicted Human Transcription Factor Targets 2025
Set type: transcription factor
Association: target gene-transcription factor associations predicted using known transcription factor binding site motifs
Measurement: association by computational motif search

BARX homeobox 1. This gene encodes a member of the Bar subclass of homeobox transcription factors. Studies of the mouse and chick homolog suggest the encoded protein may play a role in developing teeth and craniofacial mesenchyme of neural crest origin. The protein may also be associated with differentiation of stomach epithelia. [provided by RefSeq, Jul 2008] (NCBI Entrez Gene Database, 56033)

Genes (934):
AKAP17A, H4C15, OPN1MW3, H3C7, COPS2, API5, ITGA10, OR4N2, DUSP28, CPA5, ZRANB1, FCRLB, OR8H2, PP2D1, IGSF5, HYAL4, EFCAB3, UGT3A1, CYP7A1, DYRK1A, OR4K14, CATSPERB, OR10AG1, TUSC3, YY2,
MYH4, TRAFD1, UBA3, FABP9, BUB1B-PAK6, CCDC152, ZFAND2B, C6orf89, FAABTP, LIPI, GPR141, TAAR8, DNAI7, DOT1L, TVP23C-CDRT4, DLC1, EHHADH, PRPS1L1, AGXT, TSPAN6, OR1Q1, LRRC69, HINT3, RBBP5, EVI5,
ELMOD1, ZNF117, OR52A1, ERV3-1, IL5, KLHL10, SRI, HLA-DQB2, OR2L13, ZNF519, OCLN, ANKUB1, IFNE, FABP2, TRIM6-TRIM34, SPTA1, GPHRA, MYPN, SLC25A46, ENTHD1, SLC38A1, GRWD1, ACAD10, OPN5, DMAP1,
FUNDC2, SMR3A, PDE8B, OR6Y1, FAM47E-STBD1, CD163, SLC5A12, TRIM64, KIF2B, SSU72L5, H4C7, SSU72L6, ASB14, GOLGA1, GMNC, OR4K17, ZMPSTE24, SLC15A5, ASB11, OR2L5, ITGAV, MEF2C, MRPL48, RRAGB, DDI2,
OR8U1, PCLAF, TRIP4, CST8, ETFRF1, HTR3E, FGF12, PDK4, ICE1, PSMA7, GNL3, TMPRSS11F, TOX4, KCTD6, STX19, CFI, COL5A2, WASF2, RBM14-RBM4, CNTN5, DEFB132, WDR49, SPATA9, LRRC70, INVS,
ZNF681, DDX60L, MAGOHB, MMP12, CHGA, DDX42, HSPA1B, MFSD11, RIOK2, NUBPL, EFCAB13, OR10A3, TM4SF4, SCN3A, STRIT1, PCDHB6, UGT1A5, FBXO38, JAK2, EPYC, OR2G6, OR2J1, SAYSD1, THEMIS, PM20D1,
TMEM156, TRIM49D2, ZFP37, HTR3B, DCAF8L2, CHD1L, OR5M3, AGR3, SLC2A2, WFDC11, PLCL2, LRRC19, HFE, LSM6, LGALS9C, ARMCX5, OTX2, EIF3E, RNF185, NAPG, ZNF708, SLC24A4, INSL5, OR5AL1, OR9A2,
PLGLB1, NNT, MGAT4C, OR52E1, NME5, TTLL3, PI3, PCDHB13, CCDC81, OR6C2, POLR3B, SOX4, NKAPD1, OR8S1, EIF4EBP2, RGS1, ZBBX, UBN2, TBL1X, TAS2R10, TAX1BP1, RASSF6, MTR, SLC13A1, POSTN,
KIAA0408, KLHL41, ADH7, PITRM1, SALL4, CUBN, OR9K2, A4GNT, COX4I1, TAF7, CLEC1B, HADH, PCDHGA3, BRD3OS, ETFBKMT, OR1B1, CASP1, ALG13, IGSF6, OR5T3, CEACAM21, GUCY2D, EYS, RPL4, RNASEL,
CDC42EP3, LYG2, LEKR1, MSR1, DUSP12, NEBL, MACC1, GZMH, CCNG1, OR8J3, DSCAM, ZNF585A, PLN, FAM204A, ZNF300, SPX, EXOSC10, BPIFC, GPR87, MYH1, LYRM7, IQCB1, MTFP1, ACSS3, SSU72L3,
NR2F2, PABPC5, OTOL1, SMIM30, CABLES1, GABRR2, ING4, NEU3, MLPH, CR1, MIURF, OR51M1, CXCL8, PCDHA5, GIMD1, AMTN, PCDHGB3, RBL1, OR51A7, OPN3, AK5, NPFFR2, STEAP2, ABCB1, DTHD1,
NDEL1, KRT24, OR4C6, FNDC7, GABRA1, TMEM225B, GMNN, TSPAN19, RBM33-DT, HECA, OR10K2, ZMAT4, LRRIQ1, TBX19, DHRS9, FBXW10, SELENOK, ASMT, FRMPD4, TRPM8, FOXC2, MIPEP, MSRB3, FANCC, DEFB130A,
MAPRE2, CNTNAP2, LPAR4, PEX7, NDNF, VPS72, ZFHX4, GFRA1, PTPRQ, OR5L2, CDKL4, SMARCAD1, UNCX, SULT1E1, CACNG8, CPNE2, TRAPPC3L, RFPL4A, OR10K1, NIPSNAP3A, OR4F17, MFAP1, RIPOR1, ETNK1, SPRYD4,
GOLGA8N, WDR76, PMF1-BGLAP, RFPL4AL1, CADPS2, DLGAP5, TMPRSS11B, ZCCHC8, RTTN, GLIPR1L2, TSPAN13, CYTIP, OR5K3, FASLG, NUDT19, ZNF674, OR6N1, TDRKH, IFI35, BDNF, CHURC1-FNTB, HEBP1, NUDT12, SRFBP1, INSL4,
RWDD2A, DIRAS3, ARRDC3, AMBN, RNF103-CHMP3, SLC16A7, TMPRSS4, OR8B4, OR5M10, CCR8, USP26, VCX3B, GPR158, NR4A2, TMEM74, BRI3BP, AKAP1, PRPF18, FLCN, DEFB134, SZT2, CPA4, DNAJB6, FLAD1, OR8B12,
PCDH18, OTOA, COPS4, CHRFAM7A, CCDC28A, OR10Z1, GHRH, CXCL13, MED8, OOSP4A, CLRN3, GATM, PXDNL, TAF1B, RMND1, PGBD2, OR5M1, SOCS4, AFG2B, IQCF1, USO1, CKAP5, MLANA, ZC3HC1, KCNJ13,
DCPH1, OR1S1, P2RY13, FKBP6, MTAP, CRADD, THAP6, MIA3, PPP3R1, GPC6, STXBP5L, TVP23B, KCNC3, ZPBP, OR51E2, LAMA2, UPF3B, MSH5, OR2T5, PENK, KCNJ3, SPINK6, MACROH2A2, IL23R, OR51B6,
SPINK7, HNRNPM, OR51C1, LYPLAL1, OR10A2, LIMCH1, HEY1, CDC7, TRIM50, CRB1, FOXN3, ITPRID1, OR52N4, HEPACAM2, RNF133, PCDHGA9, CD40LG, PRPSAP2, OR5AR1, OR4S2, SOSTDC1, SEPTIN14, RARS1, MRPL58, PAGE5,
ABCA10, PSMC2, COBLL1, HSD3B2, PRSS56, ZNF670, CA1, GNAO1, OR9Q2, PAG1, ZFP69, IL36RN, HAUS3, WDCP, CTAGE8, OMD, SELENOI, SLC16A9, SEMA4B, FTCDNL1, PCDHA6, VLDLR, RB1CC1, TFEC, BCAP29,
KRTAP2-2, PLXNA4, TECTB, GLRX5, PIH1D2, IL9, WDR41, OR5D16, KRTAP22-2, EED, PFKM, OR6C6, OR6C3, MTMR9, PSKH2, S1PR1, RAVER2, ANKRD44, SYK, BAZ1A, CD1E, AFF1, HTR4, CRYGS, POLN,
LRRTM3, DCN, FCGR1A, TRIM51G, IL38, SRD5A3, PSMB1, DBR1, ZNF292, CMTR1, CTR9, APBB2, RSPH4A, CSGALNACT2, OVCH2, ZC3HAV1, ANGPTL3, OR10G3, GEMIN8, RBMXL2, NPIPB4, ZNF18, BTRC, SMTNL2, STON1,
SGPP2, CPNE1, TRIM74, CRISP1, NPIPB3, NOL6, KRR1, EMC2, ZNF532, DDAH1, ANKRD46, BTLA, GPX2, KCNF1, SLC38A6, RAI1, CWF19L1, KRTAP3-2, POLR3E, P2RY2, CES5A, DDX11, FAM217A, GC, CCDC196,
CTNNA3, KLHL28, USP43, ENSA, AIG1, MPP2, OR4N5, ROCK2, SEZ6, OR4N4, FER, TFAP2D, FNDC3A, YPEL2, MGP, KIAA0825, CABS1, PKD2L2, RTCA, ORC3, DAPK1, OR6K3, PRAMEF12, CACYBP, TCEAL8,
WDR11, CCR2, SLC11A2, SPANXN4, SLC25A38, RARS2, UTS2, DEFB109B, MAP3K13, SLC26A2, OR4N4C, FAM110A, PREX2, CPED1, ENAM, BMP4, OR6C68, TRPC7, EBLN2, CLCN3, ESR2, TRIM42, CCL18, GLIPR1, KDM6A,
PBOV1, SPINT4, SSR3, NT5C3B, PDHX, SNX7, CEPT1, ACTBL2, PCDHGA12, GALK2, OR4F6, KIFAP3, OR10X1, LMO1, SEC11C, NAXE, OR4C45, ZNF302, OR14I1, EPC2, CASP4, ZKSCAN1, STATH, HOXD8, HOOK3,
SGMS2, PDCD2L, HTR2A, MANSC1, PCDH10, OR4C13, IL17F, TRPM3, CD83, PCDHB3, SCGB2B2, OR52E6, SGK3, OR2T8, DEFB105A, OR5K2, TM9SF4, PTPMT1, FAM9B, MFSD6L, DDX59-AS1, RIPPLY2, LANCL2, SUMO4, ALDH1B1,
ZNF789, PROSER1, RNASE3, OR6K6, OXSM, USP30, ZNF493, GORAB, TMPRSS3, DIDO1, SLF1, B4GALT3, FLVCR1, ATG10, FBXL15, SHLD1, ZNF212, SURF6, SOAT1, KRT32, ATF7, ANKH, IMPG2, GUCY2F, TRIM73,
EXOSC3, HTATIP2, GPHN, PACRGL, TSHR, GPR65, IPO7, WASHC4, LMNTD2, ZBTB41, WDR72, TACC1, GSDMC, IAH1, TRPC5OS, GABRR3, KERA, GLYATL2, KLHL8, LRRC28, LDHB, RNASE12, RASSF7, KDSR-DT, UBASH3B,
KRTAP3-3, PGC, SPRY1, TRPC1, SUGCT, MYH15, COL14A1, AP5M1, PM20D2, EIF4H, CMKLR2, TMEM126A, TUT7, GPRC6A, HLA-DMB, FKBP14, PMEL, IQCJ, KRT23, ARHGEF26, GLRX2, OR8I2, OR2M3, CENPF, UGT1A3,
CXXC4, DCD, OR2L3, TMEM176B, DEFB107B, XPOT, OR5I1, STRADB, GLRB, SPINK14, NME9, PCDHGA7, HESX1, SLCO1B1, ERMN, CDC73, REPIN1, CREB5, HDAC1, CERKL, LUZP2, GYS2, NUDCD1, ERMP1, OR4K5,
OR4K2, HMSD, HTN3, POLR3F, ZNF664, SMU1, ACY1, GLMN, DEFB110, DEFB114, AGBL5, ERCC1, TAS2R9, PCDHB14, IMMP1L, NFATC4, OR13G1, COL4A5, OR5H6, ADAM20, RRH, LURAP1L, PRKG2, IDO2, SNRPN,
CYLC2, COL4A6, WFDC10A, DEFB119, ATP6V1G1, DCTN1, PCDHB16, PCDHA4, TAFA2, RIPOR3, URB1, OLFML3, SH3YL1, TSPAN15, OR10G8, MPZL3, FAM216A, OR10A7, NANS, CSN1S1, CTIF, SEC24C, DBF4B, HRNR, C8B,
OR10G7, BROX, PRR27, FMO3, RNF125, A1CF, TCEAL2, ZNF677, DEFB105B, DNAJA1, PGAP4, DHRS2, CELA2B, ACOT12, ATP12A, CASQ2, TMEM178A, BPIFB6, LCE1F, ZBTB8A, LRRTM1, MSX2, TTC39C, GLYAT, DEFB130B,
TRPS1, KLRC1, MAB21L2, PTP4A1, ASXL3, SLC38A12, NAT9, CD300E, CSNK2A2IP, CFHR4, CFHR3, S100G, ARTN, OR10A4, PYROXD1, PAMR1, OR13D1, FIGN, ARHGAP11B, CFAP73, GSTA1, TMEM63B, OR5F1, APTX, IMPG1,
RNF180, UBQLNL, COX6C, OSTN, COL28A1, FBXO45, PRKG1, NEO1, GRAMD2B, RBM27, PCDHB12, MON1B, MAPK6, OR5D3, B3GNT4, CCZ1B, ABCC2, TSPAN32, CDCA7, CDKN3, FGL1, ZNF879, OR2AP1, GOLGA8T, OR9I1,
OR8H3, MPV17L, OR7C2, FAM240A, GJE1, FYCO1, OR5L1, LRRN3, GOLGA8H, OR4L1, IFNAR1, NBPF19, STARD3NL, OR14J1, DLX1, CHCHD2, TRPA1, GRIA1, SAMD9L, NDUFA8, ZNF124, CD200R1L, VANGL2, SCYL2, SLCO1B3,
SLC9A4, GJA8, CRYAB, DNM3, APOOL, CLEC17A, NKAPL, DUXB, METTL2B, L3MBTL1, GSTA5, GOLGA8J, CAPN7, CLDN12, PCDHA10, MFN1, CLPSL1, IL15, ZNF536, MS4A1, TAAR9, RNASE9, GPA33, CR2, PCGF6,
NPVF, SCO1, ASB4, GNG11, KLB, CD200R1, GRID2, FMO4, TRIM22

Link: https://ncbi.nlm.nih.gov/gene/56033
